PLK3 (polo like kinase 3)
Homo sapiens, KEA3, PhosD.All library

Content: substrates predicted by PhosD

Predicted substrates (382):
ABL1, AHR, AIRE, AKT1, AMHR2, APLF, APTX, ARIH2, ARNT, ARNT2, ATF1, ATF2, ATF3, ATF4, ATM, ATR, AURKA, AURKB, AURKC, BACH1, BARD1, BATF, BATF3, BCL2, BCL2L1,
BHLHE41, BLK, BMAL1, BMI1, BMX, BRAP, BRCA1, BTK, BUB1B, CAMK1D, CAMK2B, CBL, CDC14B, CDC25A, CDC5L, CDK1, CDK16, CDK2, CDK4, CDK5, CDK7, CDK8, CDK9, CEBPA, CEBPB,
CEBPE, CEBPG, CENPB, CHD3, CHD4, CHD7, CHEK1, CHEK2, CHUK, CILK1, CLK3, COP1, COPS2, COPS3, COPS4, CREB1, CREB3, CREB5, CREBZF, CSK, CSNK1A1, CSNK1D, CSNK1E, CSNK1G2, CSNK2A1,
CSNK2A2, CUL1, CUL2, CUL3, CUL4A, CUL4B, CUL5, CUL7, CUL9, CUX1, CXXC1, DAPK1, DAPK3, DBF4, DDIT3, DMTF1, DNMT1, DNMT3B, DUSP26, DUSP8, DVL2, E2F1, E2F4, ECT2, EEF2,
EGFR, EIF2AK2, EIF3A, ELK1, ELK4, EN1, EP400, EPAS1, EPHA3, EPHB1, EPHB4, ERBB4, ERG, ETS1, ETS2, ETV5, EXOSC7, EXOSC8, EZH2, FBXO44, FLI1, FOS, FOSL1, FOSL2, FOXO3,
FOXP1, FRK, FYN, GATA2, GATA3, GPS1, GSK3B, GTF2E2, GTF2F1, GTF2F2, HDAC6, HECTD3, HERC2, HHEX, HIF1A, HIF3A, HIPK1, HIPK2, HIPK3, HLTF, HOXA9, HOXC8, HSF1, HSP90AA1, HSP90AB1,
IGF1R, IKBKB, ING1, ING2, ING4, ING5, IRAK1, JAK1, JAK2, JDP2, JUN, JUNB, JUND, KAT6A, KDM1A, KDM2B, KMT2A, KMT2C, KMT2E, L3MBTL1, LARP1, LATS1, LATS2, LIG3, LONRF1,
LRRK2, LYN, MAFB, MAFG, MAFK, MAP2K1, MAP2K4, MAP2K6, MAP2K7, MAP3K1, MAP3K3, MAP3K5, MAPK1, MAPK10, MAPK11, MAPK14, MAPK3, MAPK7, MAPK8, MAPK9, MAPKAPK2, MAPKAPK5, MAST1, MAST2, MAST3,
MATK, MAX, MDC1, MDM4, MEIS1, MKRN1, MLH1, MNAT1, MOK, MRPS5, MRPS9, MSL2, MSX1, MTA1, MTA2, MTA3, MTOR, MUL1, MYC, MYOD1, NBN, NCOA1, NCOA2, NCOA3, NCOR1,
NCOR2, NFATC2, NFE2L1, NFE2L2, NFKB1, NLK, NPRL3, NTRK3, NUAK1, PARP1, PAX2, PAX5, PAXIP1, PBK, PCGF2, PDGFRA, PDGFRB, PER1, PER2, PER3, PHF1, PHF12, PHF14, PHF20, PHKG2,
PHOX2A, PIAS4, PIM1, PKN2, PLK1, PLK3, PML, PNKP, POLL, POLR2L, POU1F1, POU2F1, PPFIBP1, PRKCA, PRKCB, PRKCD, PRKCG, PRKD1, PRKDC, PSMD11, PSMD6, PTEN, PTK2, PTK2B, RAD18,
RAF1, RBBP6, RBX1, RCHY1, RELA, REV1, RFC1, RFFL, RFWD3, RING1, RNF128, RNF146, RNF187, RNF2, RNF20, RNF34, RNF39, RNF8, RNGTT, ROCK1, RPA2, RPS2, RPS6KA2, RPS6KC1, RUNX1,
RUNX2, RYK, SCYL1, SIX3, SMAD1, SMAD2, SMAD3, SMAD4, SMAD7, SMARCC1, SNRK, SPI1, SPIB, SRC, SREBF1, SREBF2, SRPK1, SRPK2, STAT1, STAT3, STAT4, STAT5A, STAT5B, STAT6, STK11,
STK4, STUB1, SYVN1, TAL1, TCF4, TEC, TERF1, TFAP4, TFDP1, TGIF1, TNK2, TOP2A, TOP2B, TOPBP1, TOPORS, TP53, TP53BP1, TP53RK, TP63, TP73, TPTE2, TRAF2, TRAF6, TRIB3, TRIM24,
TRIM27, TRIM28, TRIM39, TRIM46, TRIM59, TRIM74, TRIM8, TRRAP, TSSK1B, TTBK2, TTC3, TTK, TWIST1, TWIST2, UBE4B, UBR1, UHRF2, USF2, USP13, USP20, USP39, USP8, VRK1, VRK2, XBP1,
XIAP, XRCC1, ZEB2, ZFYVE1, ZHX1, ZMIZ1, ZMYND11
